Organism: Mus musculus
Source: Gene Ontology annotations
Aspect: biological process
Evidence codes: IEA electronic annotation

Genes annotated directly (3):
- Shh (sonic hedgehog signaling molecule): involved in, IEA
- Ihh (Indian hedgehog): involved in, IEA
- Dhh (desert hedgehog): involved in, IEA

GO term: intein-mediated protein splicing
The removal of an internal amino acid sequence (an intein) from a protein during protein maturation; the excision of inteins is precise and the N- and C-terminal exteins are joined by a normal peptide bond. Protein splicing involves 4 nucleophilic displacements by the 3 conserved splice junction residues.
Identifier: GO:0016539
Parent terms: is a protein splicing
